GO term: negative regulation of cytoplasmic translation
Species: Schizosaccharomyces pombe
Database: Gene Ontology annotations
Description: Any process that stops, prevents or reduces the frequency, rate or extent of cytoplasmic translation.
Identifier: GO:2000766
Parent terms: is a negative regulation of translation; is a regulation of cytoplasmic translation
Regulates: negatively regulates cytoplasmic translation
Child terms with annotated genes: cytosolic ribosome hibernation (1)
Aspect: biological process
Evidence codes: IDA direct assay; ISO sequence orthology

Genes annotated directly (1):
- mei2 (RNA-binding protein Mei2): involved in, IDA (happens during meiotic S phase) PMID:41298081

Genes annotated directly: involved in, ISO (4):
cpc2, eap1, nst1, ssp2
